# IRX5 (iroquois homeobox 5)

Organism: Homo sapiens
Source: ChEA3 tissue library, skin
Content: genes co-expressed with the factor in samples of this tissue

Co-expressed genes (300):
IRX3, IL20RA, CEBPD, CASZ1, HIP1R, RXRA, ZBTB16, TRIM35, ZBTB7B, SPTBN2, LRP4, KLF4, CELSR2, PHYHIP, TSNARE1, EVPL, SLC46A2, BRD1, RP11-5A19.5, RAB40C, RP11-98L5.5, TACC2, SOX21, KY, EPHB3,
HS3ST6, SP8, DEGS2, HDAC5, NOVA2, NOTCH3, CYP26B1, IL17RC, LAMB4, MYCL, DLL1, RTN4RL1, FZD10, EFS, PER1, BCL6, FGFR3, CEBPA, TOM1L2, FOXO3, PDK4, RALBP1, RAPGEFL1, ARHGEF10L, SACK1G,
LFNG, ATP6V1B1, CAMSAP3, EPN2, LOC440461, TGM5, JUNB, MFSD2A, RP11-958N24.1, CALCOCO1, RP11-1212A22.1, EPHB6, HS3ST4, GLTPD2, ARHGAP40, IFFO2, PLA2G4F, TG, TINCR, BICD2, FZD1, RALGDS, ISM1, IL37, CH507-42P11.8,
RHOB, SNX21, VPS51, TXNIP, PARD6G, HR, SH3GLB2, MIB2, THBD, CEBPB, MYH14, COBL, PPL, EN1, ZNF316, TMEM43, TOLLIP, LCE5A, NR1D1, YBX3, GPR146, ETS2, NECTIN4, TRIM29, FOSL2,
IRF2BPL, SPRY1, PNPLA7, SLC6A2, ZNF750, BEST2, SKOR2, LRRC24, HEBP2, SKI, BAIAP2, OSBPL5, PARD3, PPP1R13L, ZBTB7C, DUSP1, KCTD15, HOPX, MAP1LC3A, GAS1, BOC, CDC42BPG, HSD11B2, TSC22D3, WDTC1,
PDZD2, ZBTB7A, PTK2B, BNIPL, EFNA3, ULK1, GPRIN2, YPEL3, NBEAL2, ZDHHC1, KCNK7, METRNL, ABLIM2, IL36R, PKD1P1, TEF, RNH1, CACNA1H, TLE5, PNMA8B, SPSB3, FBXL16, NKPD1, ITM2B, MAP3K6,
WNT3A, SBF1, NFIX, PKD1, IL34, MFSD6, RORC, NMNAT3, H6PD, NEO1, ANO8, TRAK1, GAREM1, LONRF1, CRY2, ACAP3, PKP3, CNOT12, BTG1, ANKRD35, JUND, CA12, POU3F3, DAB2IP, TOM1,
CYP4B1, PINK1, EPPK1, BICDL1, CLTB, GRIFIN, EPHX2, MAPRE3, HS6ST1, C2CD4D, NUMA1, ATG2A, DGCR2, UNC93A, ARHGEF4, IMPA2, CLUHP6, PPFIA3, PAK6, GGT6, SP6, TMEM259, MYC, SLC49A3, DYRK1B,
SVIL, SCEL, RARG, FAM222A, RASSF10, PSAPL1, KIFC2, RNF225, ARHGAP39, CERS3, AC007325.2, ZNF862, GSTA3, VIPR1, ASCL2, ACVR1B, PERP, GATA3, CAPNS2, RAI2, ATP9A, KLHL25, DNAJB2, BSPRY, CLDN1,
NTN1, PLEKHN1, PNPLA2, SEPTIN5, CEP170B, DACT2, PLXNB1, TRIM8, PIM3, AHNAK2, SCNN1B, AUTS2, DSG1, MDGA1, ZDHHC3, LAMP1, EFCC1, FAM174A, ZNF710, CIC, SH3RF2, VSIG8, ZNF467, ZER1, WIZ,
TPSG1, DEGS1, HES5, KLK11, PPP1R1B, CDC42EP4, ABHD17A, USF2, TACSTD2, TTC22, MEGF6, ITPRIP, FURIN, GRAMD4, RP11-208G20.3, KLF5, UBXN6, LRP3, PKP1, CBX7, MXD4, ARHGEF5, LGALSL, MLLT1, LRRC26,
ATP13A4, AMN, GRHL3, SCRIB, SLC22A23, S1PR5, SCGB1D2, NOP53, ADH1B, CHP2, ARHGEF37, ZSWIM8, EPS8L1, SUN2, ZBTB22, ZPR1, ARHGAP23, DCST2, CRIP2, ALDH3A2, KLF11, JUP, BTBD2, BTBD16, MINK1
